# SLK (STE20 like kinase)

Organism: Homo sapiens
Source: KEA3, NetworKIN library
Content: substrates predicted by NetworKIN

Predicted substrates (13):
ASAP1, CCNB2, CSF1R, FYN, KHDRBS1, PLK1, PPP1R12A, PRKCD, PRKCQ, PTK2B, SEC24B, SLK, STK25
